# multiple myeloma

Organism: Homo sapiens
Source: DISEASES (Jensen lab), experiments channel; confidence from 1 to 5

A myeloid neoplasm that is located in the plasma cells in bone marrow.

Genes annotated directly: confidence 1, TIGA (45):
- ABCC1 (ATP binding cassette subfamily C member 1 (ABCC1 blood group))
- ABCF2-2
- AP1M1 (adaptor related protein complex 1 subunit mu 1)
- APOBEC3D (apolipoprotein B mRNA editing enzyme catalytic subunit 3D)
- ASB10 (ankyrin repeat and SOCS box containing 10)
- C1R (complement C1r)
- C1RL (complement C1r subcomponent like)
- C1S (complement C1s)
- CCDC71L (coiled-coil domain containing 71 like)
- CCND1 (cyclin D1)
- CEP120 (centrosomal protein 120)
- CEP20 (centrosomal protein 20)
- CFAP119 (cilia and flagella associated protein 119)
- CHPF2 (chondroitin polymerizing factor 2)
- CLSTN3 (calsyntenin 3)
- CTNNB1 (catenin beta 1)
- DRC11L (dynein regulatory complex subunit 11 like)
- EPS15L1 (epidermal growth factor receptor pathway substrate 15 like 1)
- FA2H (fatty acid 2-hydroxylase)
- FBRS (fibrosin)
- GBX1 (gastrulation brain homeobox 1)
- GLG1 (golgi glycoprotein 1)
- HMGXB4 (HMG-box containing 4)
- HMOX1 (heme oxygenase 1)
- JARID2 (jumonji and AT-rich interaction domain containing 2)
- KLF2 (KLF transcription factor 2)
- MCM5 (minichromosome maintenance complex component 5)
- MLKL (mixed lineage kinase domain like pseudokinase)
- MYH11 (myosin heavy chain 11)
- NUB1 (negative regulator of ubiquitin like proteins 1)
- PEX5 (peroxisomal biogenesis factor 5)
- PHKG2 (phosphorylase kinase catalytic subunit gamma 2)
- POT1 (protection of telomeres 1)
- PRR14 (proline rich 14)
- RBP5 (retinol binding protein 5)
- RFWD3 (ring finger and WD repeat domain 3)
- RNF40 (ring finger protein 40)
- SMARCD3 (SWI/SNF related BAF chromatin remodeling complex subunit D3)
- SP3 (Sp3 transcription factor)
- SRCAP (Snf2 related CREBBP activator protein)
- TMEM265 (transmembrane protein 265)
- TOM1 (target of myb1 membrane trafficking protein)
- WAC (WW domain containing adaptor with coiled-coil)
- ZNF629 (zinc finger protein 629)
- ZNF689 (zinc finger protein 689)

Genes annotated directly: confidence 2, TIGA (38):
CDKN2A, PDGFB, CCDC169, DNAH11, CBX7, LRRC31, TNFRSF13B, LRRIQ4, C6orf15, APOBEC3G, ULK4, LRRC34, APOBEC3F, MPRIP, SP4, PSORS1C1, ELL2, APOBEC3H, DTNB, ATG5, DNMT3A, MTAP, SOHLH2, TCF19, GLRX,
PSORS1C2, TRAK1, PREX1, PRDM1, CCHCR1, MYNN, POU5F1, ARFGEF2, CDKN2B, DCLK1, ACTRT3, RHOBTB3, CDCA7L

Identifier: DOID:9538
Synonyms: Kahler disease; multiple myelomas; myeloma; myelomatosis; plasma cell myeloma; plasma cell myelomas
Parent terms: is a lymphoproliferative syndrome; is a myeloid neoplasm; is a vascular hemostatic disease; is a plasma cell neoplasm; is a Paraproteinemias
